# palmitoyl-CoA 9-desaturase activity

Organism: Rattus norvegicus
Source: Gene Ontology annotations
Aspect: molecular function
Evidence codes: EXP inferred from experiment; IBA biological aspect of ancestor; IEA electronic annotation; ISO sequence orthology

Catalysis of the reaction: hexadecanoyl-CoA + 2 Fe(II)-[cytochrome b5] + O2 + 2 H(+) = (9Z)-hexadecenoyl-CoA + 2 Fe(III)-[cytochrome b5] + 2 H2O.

Genes annotated directly (4):
- Scd (stearoyl-CoA desaturase): enables, IBA; IEA; ISO
- Scd2 (stearoyl-Coenzyme A desaturase 2): enables, EXP PMID:20228221; IBA; IEA; ISO
- Scd3 (stearoyl-coenzyme A desaturase 3): enables, IBA; IEA; ISO
- Scd4 (stearoyl-coenzyme A desaturase 4): enables, IBA; ISO

Identifier: GO:0032896
Synonyms: palmitoyl-CoA delta9-desaturase activity
Parent terms: is a acyl-CoA desaturase activity
